Transcription factor: MYR2 (AT3G04030) (part 5 of 5)
Species: Arabidopsis thaliana
Database: AGRIS AtRegNet

DAP-seq targets, PMID 27203113, continued:
sks15, AT5G54090, ENP, ESP4, AT1G13240, ATSDI1, AT4G35320, GAUT12, AT5G20180, ATGSTF13, WRKY9, AT1G55700, PEPR2, AT3G44093, AT5G53440, AT5G62820, AT2G18980, AT4G21880, PDIL5-3, DGS1, OASC, AT2G24600, AT3G16960, AT5G04050, AT3G43840,
NF-YA6, CTL2, RCD1, AT1G21327, AT1G77855, AT4G16650, AT3G51530, CCB4, AT1G48660, AT1G51730, scpl35, SYP31, AT4G01580, AT5G10970, AT5G57340, PDE331, AT1G11090, ETFBETA, PHB5, AT2G35360, AT1G11185, AT5G67050, cPT6, AT3G09080, SYP125,
AT1G71000, AT1G09910, AT1G20380, GulLO5, RLP31, AT5G05830, AT1G04340, RSZ22, AUG5, AT3G07750, AT1G13810, KT1, TPPB, AT3G27870, AT4G11810, BGLU41, CYCB2;1, AT4G31450, AT1G35120, ATBETAFRUCT4, HTA10, ML4, AT1G20540, AT3G57810, AT1G75210,
AT5G45790, VAP27-2, AT4G10730, AT1G27750, AT1G01210, AT4G16770, AT5G28469, AT5G26080, AT3G29767, FUS3, SCRL23, KAT2, MC3, PIP3, AT1G43150, AT2G05970, MIR827, AT4G24265, RAD23A, WRKY31, AT5G37710, CRK29, MEE44, AT4G24300, UMAMIT22,
AT2G40770, AT4G18840, ABCA4, AT1G69080, AT1G52630, LOG7, AT1G72140, AT4G24480, ERDL6, AT4G08091, AT3G28330, AT5G25270, AT2G09810, AT4G25150, AT1G67325, TPS14, SNZ, NET2D, AT1G51290, AT5G57250, AT1G01115, AT5G25790, ACT9, WAVH2, SCL14,
AT1G02700, AT3G18600, FBS3, STP14, PGSIP2, AT5G16380, LHT2, APX6, STT3A, AT4G17690, AT4G19191, PRXIIF, XYL4, AT5G35710, SUC2, AT3G01435, AT5G35605, AT3G06455, AT3G58660, BEN1, AT5G41460, RD22, AT3G09680, AT1G77770, AT1G69818,
CHX4, AT3G05830, AT1G10650, SCPL45, AT1G67150, AT1G32570, AT1G28080, NSH3, AT3G17380, MAKR3, AT5G57330, AT1G16670, AT4G15610, AT4G03038, AT3G25790, AT3G29034, AT4G09790, AT5G33715, GME, AT5G52530, AT3G46630, CIPK20, CDS5, AT5G54520, OXP1,
AT4G03260, AT3G14220, AT2G22590, NAC007, AT3G24240, AT1G68700, AT3G02500, eIF6A, AT3G19035, AT4G30970, AP3, AT4G31760, HB18, AT5G06043, 4CL5, SPX2, AT2G03250, XIP1, GR1, AT3G53560, CID9, AT3G09960, AT5G44350, AT2G42550, AGC2-1,
BLH4, AT3G04050, AT4G13400, AT5G25100, AT1G20640, AT4G17670, KAN, ATCHX8, AT5G47950, AT3G14870, AT3G62080, SEC3B, AT4G15730, ABS2, TRH1, AT1G21580, AT3G42390, AT2G23530, AT1G08900, AT2G37555, TPR7, SAP7, AT5G67540, SCPL32, GUS2,
AT3G03456, AT4G26400, PAP7, AT1G05380, AT5G35603, AT1G15450, AT1G32930, AT5G64180, AT4G08540, NUDX25, AT2G28750, AT2G11345, AT5G05450, AT5G66270, PRR3, AT5G11090, AT5G25550, AT1G04490, AT2G28970, AT5G16090, AT3G57630, AT1G71370, FAP2, AT3G30755, AT3G03330,
SOT17, SDG14, AT5G19090, CAX3, EXL5, AT2G29810, AT4G02010, scpl1, DWA1, RbcX2, PATL2, AT4G30872, AT5G64220, PELPK1, AT4G32680, MLO10, 4CL1, ACO1, LRR XI-23, AGT2, AT2G34140, AT5G18150, AT5G36160, AT5G27730, VPS25,
RGLG2, AT4G12005, CRF1, AT1G12805, AT5G38200, AT1G28140, LD, YAK1, AT2G41060, TET2, AT1G67120, AT4G06636, FBA8, ATG8F, LHCB2.1, XERICO, AT2G06870, AT5G47420, AT5G59740, AT3G22850, LPP4, AT1G05950, AT1G03010, AT2G35170, DRIP2,
AT3G13010, NLP1, AT2G43375, AT1G76140, DAZ2, AT1G22460, AT2G33250, AT5G51740, VAMP714, AT3G59350, HAT2, AT1G67850, SEX1, AT3G44261, AT1G53350, HB23, AT4G08450, AT5G42825, AT1G60730, RGP2, AT4G30825, AT5G28830, AT3G20930, DER2.2, SPT,
AT3G30841, LHT1, AT1G28590, AT2G06280, AT4G32475, AT1G69160, AT2G29220, PUM9, AT1G56345, AT1G08210, AT2G23834, SPX4, AT5G13590, AE7, AT1G67530, bHLH34, AT1G12380, PUB15, AT4G37820, CYP98A3, AT4G35410, AT2G31432, SEOR1, TPPI, AXR3,
AT3G23080, SPR1, AT4G31350, AT2G26920, AT5G65660, AT5G65980, AT3G28980, ENODL10, AT4G02030, OVA6, AT4G31875, AT2G35585, AT1G37037, MYB39, AT5G02930, AT2G44430, AT3G15630, AT3G49900, ABCC15, AT1G32820, GLIP4, AT3G56570, AT5G50990, AT4G26390, AT3G23950,
FP3, TPS02, GATA5, NRPD1B, TAS3b, RALFL5, AT3G01350, TT7, AT1G08340, AT3G04850, CSLC6, BEL1, AT4G12510, AT5G37290, AT1G78480, AGP7, BAP2, AT5G04980, JAR1, AT3G10770, AT3G42924, AT5G32825, NAC102, AT2G36300, AT4G31140,
AT1G63730, AT1G73602, AT1G20720, RBP47B, AT1G36290, AT5G41560, RPL18AA, ADAP, GolS10, SSP5, TT1, AT5G56920, LSH3, AT1G67950, GulLO2, AT1G43886, AT4G02090, AT3G49220, AT5G26710, AT2G21530, VHA-E2, AT2G37880, AT5G40855, AT2G13580, CHX18,
AT1G34530, AGO9, AT3G03826, MRLK, AT4G10613, AT3G05500, AT5G61445, AT4G34950, AT3G11770, AT4G14226, AT3G22750, AT5G17720, AT4G26810, AT3G16670, AT5G61560, AT1G65342, AT4G16400, ECT5, AT4G33420, AT3G30733, AT5G06120, GOS12, AT3G16510, AT1G32375, AT4G37190,
AT2G30350, E1 ALPHA, BAG1, ELF5, AST56, AT5G63390, MENG, AT1G14630, PP2-B4, AT5G37160, AT4G14100, AT1G42400, AT2G04925, AT2G39851, AT1G50590, MYB17, AT5G61190, AAP4, AT1G58643, BTI3, AT1G36950, AAE15, UKL4, AT4G13120, AT5G03995,
AT4G14368, RTFL22, AT4G38050, MOM, AT2G01610, AT5G07980, SUC1, UVH6, AT1G32360, SPS3F, AT1G72590, AT2G25320, AT3G17155, TLP10, AT5G59700, CHX17, AT4G27020, NF-YA5, AT5G19900, AT3G44760, DXPS3, AT1G48080, pde191, AT5G58375, AT3G15080,
AT3G17800, CHR34, AT3G02280, AT5G35753, RBX1, AT3G48980, AT1G45545, AT2G21390, AT5G65207, AT3G05620, UBP7, MIOX4, AT1G63470, AT5G16940, AT1G61790, AT1G24620, AT4G11860, EDR1, MEA, AT1G21010, AT1G73040, AT5G64790, AT1G11170, AT5G17725, AT3G25240,
UGT76E11, SAG29, AT1G70900, ABCG26, AT5G56460, AT4G35820, AT3G09340, IM, AT1G64490, AT3G28450, HAF2, MYB68, AT1G08180, AT1G18745, AT5G45276, AT4G15710, AT4G00305, AAP1, CYP79C1, PYR1, AT2G40270, AT5G49790, AT3G25630, AT3G45620, RABA1f,
DCL3, AT1G61650, AT4G06688, AT5G46915, AT3G18210, AT4G32030, AT1G77910, FIS1B, ZIP4, AT5G14690, AT3G25030, AT1G49032, PSRP3/2, BAC2, AT1G12290, SBT1.3, AT3G15650, MEE34, AT1G26400, AT2G17830, AT1G50870, PA2, SESA4, AT1G53610, AT4G37510,
AT5G11680, SPS2F, AT3G16850, AGAL2, AT5G24100, PAO4, AT1G08040, AT3G52620, GLX2-4, XTH19, AT4G09930, AT3G13150, TPS10, SDG2, AT3G55390, TIL1, ABI1, PHB3, PUM3, AT1G60480, AT5G39870, AT5G24080, AT3G01750, AT2G32240, AT3G30216,
AT5G11730, IP5PII, AIR9, AT2G18560, AT2G10610, HAT3, BSK8, AT4G03220, MIR775, CKB4, AT1G76510, AT4G22060, AT5G46600, AAH, LTA3, AT5G45200, AT5G02025, AT3G01800, EMB140, GAMT1, AT1G09010, AT2G01920, SNL6, AT1G72350, AT1G68330,
AT3G49520, AT2G23840, ADH1, AT5G24810, AT1G69330, PP2C74, AT5G14730, AT2G40640, AT5G01720, AT1G67148, LIP1, MEE26, AT1G35990, AT2G24140, IDD16, STL2P, CDS2, WR3, RIC2, AT1G06990, OXA1L, AT1G25480, CYP5, AT3G22968, MYB32,
AT2G20010, AT4G30940, LHCB2.3, AT1G56640, AT3G12460, MIR167a, HDA18, SIGA, AT1G67570, AT3G29520, AT5G38580, CDKB2;2, CFM2, PAP11, AT2G31725, SDD1, AT3G12540, AT5G27810, WRKY51, MIR399d, AT2G37050, AT2G19280, AT4G23740, AT1G15120, AT3G45093,
AT3G47240, AT3G06330, WRKY6, AT1G01130, MAP65-1, WAK3, AT1G38140, AT3G47090, UBC35, TPS12, NAC061, AT4G09190, EXPA14, AT5G45730, AT5G15980, DAU2, HMGA, CNBT1, AT5G28928, CPK27, MSRB9, RAP2.2, PUM23, AT4G22800, AT5G56240,
NAC088, LCR29, AT2G04540, DA1, AT3G60270, LGT8, GLR3.3, AT5G38035, PMEPCRF, TGA3, AT5G51730, RECQ4A, TEL1, AT5G23540, CRK33, MIF1, MYB63, AT5G54890, ROPGEF8, AT4G06502, CPK22, CLL2, GH3.17, ALDH10A9, GATA12,
TOC75-III, CLT2, FIB4, AT1G72740, XLG2, AT5G36903, AT2G06562, BGLU17, AT1G19230, AT5G48560, sks3, AT1G02080, AT4G19370, AT1G71865, AT1G72820, EMB1241, ATL8, AT3G23750, AT4G07915, AT1G76580, FAR1, NAGS1, DUF9, FLP, MAN7,
ABCG29, MIOX5, ARL2, EDL3, AT1G47625, AT3G45090, RBL2, MCM3, FLS1, AT2G33090, AHL18, SKS2, IPK1, SWEET10, AGO10, AT2G01900, UMAMIT10, BIM2, HBP1, DIC3, AT3G50340, AT5G53205, NAP1;2, AT3G63095, GT-1,
AT2G15170, XTH24, AT5G02700, PUB25, CHY1, AT5G37150, TRP1, AT5G65130, SDR3, AT3G06410, AT2G32430, AT2G36220, AT4G18375, AT5G18740, SKU5, AT5G10320, AT5G51880, AT1G23149, ELF9, VEL1, AT1G32225, MIR168b, AT1G19330, SBPASE, IDH2,
GP ALPHA 1, AT3G33070, AT5G45030, AT3G23085, AT4G08160, SLY2, AT5G37310, CPD, AT2G47870, AT1G61390, AT1G50930, AT2G44230, PHB, AT1G73660, COBL6, UMAMIT29, AT3G45660, AT5G50350, AT3G24490, AT3G55780, HR1, AT3G05425, BSK6, CARA, AT5G02000,
AT3G43442, AT4G20150, UBC6, BGLU46, AT3G41979, AT4G33380, AT4G15053, TRB3, AT3G52705, AT1G67623, AT2G07600, AT5G50930, RTFL2, AT5G06110, AT1G69340, AT5G52820, SEN2, AT1G14180, AT2G39360, AT1G68360, AT3G14340, AT5G24740, AT1G13230, CBF1, AT5G50995,
XLG3, AT3G43080, AT3G62450, MEE16, AT1G64370, YUC3, AT1G50730, AT1G67670, AT3G09580, AGL72, AT5G43560, AT3G62590, CRK10, pde194, AT1G61770, NUDT4, GolS3, STP12, AT2G04790, SRS4, AGL8, VAMP724, PPL1, AT1G52211, MAT3,
GlcNAc1pUT2, AGP20, AT2G37240, AT5G06940, Hrd1A, AT5G05840, GSTU20, AT1G56230, AT4G02487, AT2G32320, ROC2, DOT5, CYP81F3, ACS5, AT3G58300, UGT84A3, NAC085, AT1G15165, EBF1, HL, AT5G22090, TRM18, MET1, AT5G58340, AT5G21950,
AT1G47946, APP1, AT1G02270, ISPD, PAP25, ENODL11, AT1G03520, AT1G05430, AT3G58180, TIFY8, AT4G09620, AT5G48440, WRKY13, AT2G30600, AT5G06380, TIC40, AT1G59880, AT3G21790, IAA15, AT1G31540, AT1G64100, AT4G31196, AT3G20155, AT4G08101, LEJ1,
AT4G15150, AT5G56440, AT2G07486, AT3G53680, AT3G53490, OLEO2, AT1G36185, SNRK2.7, ETG1, TRY, NF-YB1, AT1G18070, AT1G16930, TBL4, AT4G03165, LSD1, TIF3C2, RLP49, AT5G46560, AT1G53250, AT2G03010, PFD3, AT5G51340, AT3G46170, AAP3,
AT1G77820, AT2G25690, ICK1, AT3G18560, HAT22, PSD1, AT1G34630, AT3G19910, EIF4B2, AT3G55677, LCR37, AT1G26762, WAKL5, AT5G23690, HPT1, AT3G27150, NRAMP3, AT2G18590, AT5G59990, AT5G50840, AT5G02140, AT1G45207, AT5G55045, AT1G78150, CCL,
AT3G43158, AT5G52780, AT5G23235, AT1G15790, AT3G32960, GS1, AT3G16230, AT2G31345, CCR3, CAMS1, AT1G14430, CMT3, AT3G07790, AT2G35840, AT5G42290, AT2G27315, AT5G18910, AT2G45500, UCN, AT4G15010, AT2G14290, AT1G15800, AT4G00895, AT1G03620, ASA1,
AT1G28060, AT1G70680, RLP47, AT2G01690, AT3G31365, BPM6, AT4G27435, AT3G50610, AT2G46170, AT2G04210, ERO1, AT3G61090, WYR, AT3G29431, UBP18, ABCG34, AT2G31850, ALF4, PP2-A7, AT1G34010, AT5G49690, AT4G11540, AT3G09040, AT1G10530, AT2G11005,
AT3G55566, AT1G46192, AT4G11410, RAP74, AT4G34380, BBC1, AT2G33815, AT2G22760, AT1G51480, SUMO1, cPT1, AT1G60590, AT1G73760, CINV2, Kin3, AT1G17510, AT3G22970, QRT3, PRK, SD2-5, AT1G20750, SAMDC, AT4G05091, AT3G53065, AT4G10720,
HVA22K, RIC1, AT2G36500, AT3G60080, KUP11, AT2G15000, AMT1;4, AT3G62650, AT4G12290, ASL5, AT1G35614, GA2OX4, NLP7, AT3G29515, AT2G42460, AT4G24780, NOI, MKK9, AT1G49380, MYB112, AT5G41850, BAG2, RPS10, TRFL1, AT2G38090,
AT3G52070, AT2G37730, AT3G62630, AT4G20290, AT1G23660, MYB65, ILR2, AT5G27990, AT4G19180, AT5G53150, AT4G05616, AT1G68470, AT4G06646, GLR3.4, PIRL6, AT4G03120, GEX1, PAP21, AT5G35695, TRM14, ALB4, HXK3, RMF, AT1G51890, AT5G28253,
AT4G31340, AT5G61540, FAF4, MGP4, SCPL43, AT4G33140, CNGC6, ChlAKR, AT5G39880, AT5G34431, AT1G65160, AT2G04470, FBH2, AT3G45790, TED7, AT3G20220, SOL1, DIN4, AT5G28470, ABCF4, AT1G55290, AT3G07025, AT5G08750, AT1G67050, AT4G08220,
AIF1, RAV2, AT5G05240, EBS5, SULA, NRT2.4, AT3G55840, NTRB, AT3G28550, AT2G27160, UMAMIT45, AT4G40050, AT1G22700, SHP1, Sadhu4-2, DUR3, DMS3, AT5G49430, ATSAC1, PTAC18, MYB108, ZIP5, AT5G48960, AT3G31720, AT5G16590,
AT3G42186, AT4G30780, EMB2816, AGL15, PTAC17, AT1G49975, AT1G43387, AT4G35750, AT4G07675, FLK, DNF, AT5G53830, HDK, AT1G05577, AT2G47680, AT5G14370, AT2G41930, UBQ8, AT1G13820, AT4G31330, scpl39, CRK39, APG2, AT2G24696, AT1G32970,
AT1G27690, AT3G60980, AT3G48790, AT3G06600, AT5G55870, AMY2, DCI1, VPS9B, AT5G37270, MAPKKK9, AT4G36170, AT5G11970, AT1G63560, AT1G47340, EX1, AT5G27800, AT1G67820, AT4G24530, DREB1A, CR4, SEP2, AMSH1, AT1G72880, PDV1, APM1,
AT5G14260, ALF5, Hrd1B, SAUR9, AT3G25290, AT4G03376, AT2G39850, AT4G33900, GPX6, LPAT4, BBX31, AT5G05330, SYTA, AT4G01865, RUL1, AT3G08660, AT4G19220, AT1G06510, AT3G44220, AT3G10470, AT3G04040, AT1G55830, AT3G24000, UMAMIT8, AT5G57950,
AT1G63480, KT2/3, AT5G39600, AT1G80540, AT2G32970, NF-YC7, AT3G09595, AT5G06790, AT1G61540, ROPGEF10, AT1G11660, AT1G17680, ABCC6, AT2G31860, AT5G34869, LGT9, AT3G12545, AT3G30840, BS1, AT3G58610, MSH3, BEH3, GRP2B, AT1G13680, AT1G78790,
AT3G61962, UMAMIT27, AT4G35110, AT1G35690, AT1G57810, ALMT6, PSAL, AT2G31940, AT3G20640, PLE, NAC2, AT2G13480, AT3G09505, STH, NAC027, AT5G24450, AT5G35950, AT5G47160, AT2G40316, AT3G28420, AT3G54830, AT5G49470, AT1G26460, AT5G65500, AT1G01230,
ATHB-15, AT4G19620, IVD, VAT1, AT1G69950, AT5G51670, ADT1, AT4G08970, AT3G12345, AT2G40500, SUVR4, AT5G49850, AT3G29618, AT1G17970, AT1G80630, AT4G14358, AT3G16560, AT3G53040, AT2G04039, AT4G06608, AT5G13920, AT5G48270, AT4G06670, AT2G38640, AT2G11140,
AT1G49730, PECT1, AT2G22690, AT3G30300, PAP18, FUT5, AT1G23280, AT5G06800, UBP22, NF-YA3, CLV1, AT3G03680, CXE18, LCB2, AT1G18950, AT1G30020, ATAUX2-11, RFO1, AT5G02730, CYP735A2, AT1G26970, AT5G03350, AT1G29200, AT3G24250, AT3G61810,
AT3G45070, NAMT1, PEX5, AT1G29820, PUP4, AT2G46220, AT5G16430, AT3G31980, AT1G43630, AT1G76994, AT1G49900, SKS6, IWS1, AT1G33709, AT1G33090, AT1G50720, AT1G17960, ESD4, FCLY, AT1G50280, AT5G46900, AT4G24060, MIR169j, MSL10, AT1G06980,
AAE18, ROC1, ATP-PRT1, AT3G04470, AT5G44470, AT2G04930, AT5G16470, LTP6, PLC5, AT1G78170, TBL27, AT5G46150, AT3G43357, AT4G10010, AT4G26450, AT5G28710, AT3G23550, AT1G77600, AT4G10950, PSS1, AT3G46360, AT4G37710, AT5G23490, RHA1, AT2G44330,
AT1G18420, AT4G37230, AT1G26540, AT3G27490, AT3G44370, AT4G36640, CPK30, VATG3, AT3G22030, HCS2, AT3G15536, BON1, AT1G10586, CYP71B13, ARA12, RGXT3, SYN2, AT1G09280, AT4G36105, EMB3136, JAG, AT5G17680, ARF10, MKK6, AT3G27450,
AT2G34380, AT5G28085, AT3G48275, AT1G77750, UBC13, CPSF100, AT3G57830, AT3G30430, GSH2, AT3G19240, emb2746, CIPK18, ACR4, AT5G60805, AT1G55550, PRS, AT5G22610, AT3G30160, AT3G58950, AT3G50845, AT4G34180, LUP1, MAPKKK18, AT1G11360, AT4G36580,
UBC34, AT4G01990, HO4, XTH21, AT5G32450, SRFR1, ALDH22A1, AT1G28120, AT3G25470, KEU, AT5G44450, AT5G59250, AT4G13505, AT1G30640, AT5G44330, EIF2, AT1G58037, HB53, AT2G13500, INT4, AT4G37880, AT1G61490, AT1G56300, AT2G17210, MFDX2,
AT1G73980, AT4G36840, PK1B, MPS1, XEG113, AT5G11960, AT4G09640, iPGAM1, AT1G69523, AT4G39600, SCE1, AT5G06670, RL6, AT4G05240, TGA1, AT2G44700, AT1G50830, AT2G10360, AT1G18773, AT4G22790, AT5G01440, AT1G55710, KAC1, AT1G66345, RHS16,
VFB2, FRD3, AT1G61620, AT5G62370, AT3G07030, AT3G42203, AT2G07540, AT5G06190, AT1G33770, AT3G10310, MIR171a, AT4G14500, AT5G25290, AT2G33680, AT5G08565, AT2G29670, AT4G11930, AT1G31772, AT1G48268, AT5G66830, AT2G43255, AT3G14431, NHL3, BLH6, NAC6,
AT4G14530, DEG15, AT4G22850, EXO70H7, AT2G18420, AT5G45920, AT5G66820, AT5G28580, AT1G52325, AT4G03824, AT3G04360, UGT75B1, AT2G17060, AT2G22650, AT3G04760, AT4G30450, AT1G51380, AT1G69280, AT5G04080, AT2G45695, PEN3, AT1G08005, AT2G05190, AT3G19790, CRK42,
AT2G33010, AT1G78250, AT4G12423, AT5G44970, AT5G56530, AT4G03090, AT5G09570, AT5G42310, AT2G39650, scpl21, AT5G23650, PFA-DSP2, AT3G60245, AT2G23860, AT4G06498, bZIP4, TIR1, AT1G50570, NAC075, MET18, AT5G16170, AT1G51870, AT2G05420, CYC3B, SAL2,
GIL1, DGK3, VPS26B, AT2G32040, MYB107, ETP1, YSL8, AT1G02210, XIG, AT1G27900, AT3G61755, SMT2, ARLA1D, AGL18, CPSF160, DWF4, RHB1A, FtsHi1, AT1G50140, AT3G52250, NdhO, AT1G69825, AT1G76600, AT1G69510, ABCG30,
AT5G10310, FBD1, LSH9, HD2B, AT5G59960, AT1G60770, HTB11, AT3G23870, AT4G25870, AT1G55930, AT3G05545, HLS1, MAPR3, AT5G26830, AT5G35738, AT1G14040, AT4G01915, ATMND1, NHX5, AT1G22230, PIL1, AT5G19950, MED19A, AT1G12100, AT5G42420,
AT4G08109, AT4G18940, AT1G62863, AT1G75394, AT1G65985, AT5G56730, NAC074, NAC047, AT4G16670, AT3G53840, AT3G13350, SEU, AT1G79950, AT3G12210, GUT2, AT5G62510, AT1G21220, AT3G44765, NIA2, AT5G40470, AT1G36570, ESC, BFT, AT3G44710, TOM1,
NRT1.7, TBL2, RCA, SIGE, AT1G24030, RNR2A, EIF2 GAMMA, AT4G16563, AR781, bZIP19, SHH1, MYB59, DOT2, CLE6, AT1G76020, AT1G27330, IOS1, AT1G53210, AT5G13560, AT1G03650, GOX3, SC35, AT2G29070, BPEp, AT3G05640,
AT4G03100, AT1G67060, AT1G23350, AT1G55152, AT5G44410, SK13, AT2G46380, AGL79, AT4G09830, AT1G53400, PEPC1, ETR1, PP2A, AT5G38590, AT1G77020, AT5G43210, BGLU32, AT3G18295, AT1G13780, AT3G59260, AT5G32037, AT1G69990, AT5G39473, AT4G32920, AT5G56410,
SUA, FYD, DDB1A, AT1G10000, APS1, AT5G58530, AT3G03970, AT3G57400, ACT11, AT5G62710, AT3G20990, UK/UPRT1, AT5G12400, AT3G55646, RAB1A, AT1G70581, AT4G28770, AT2G25870, AT4G33490, AT3G03270, AT4G10810, TCP17, AT1G74680, PAA1, UNE2,
AT4G07990, SRO2, VIP4, AT2G18193, AT5G11650, AT3G19515, ERA1, AT4G13885, STP1, AT1G09245, PFK7, CALS5, AT4G39050, AT1G51745, AT1G64530, AT3G17410, AT4G17718, AT5G18700, CYP86C3, PSAH-1, AT4G29360, AT2G38780, HOS15, ABCI7, AT3G30320,
MYB4R1, AT1G42980, AT5G22140, AT5G04020, CRY3, ZF14, SYN3, AT1G35180, PWD, AT2G32645, AT4G11200, AT5G40150, AT3G30170, SEC8, AT1G60075, AT2G15560, STR18, AT1G36622, AT1G61165, AT3G46850, AT1G14210, CK1, scpl30, AT2G42650, AT1G57700,
AT3G29820, UCH1, AT4G10820, AT2G35470, AT5G66810, PHT1;4, IQD24, AT4G18255, AT5G64120, AT4G26880, OPS, CSDP1, AT1G50880, EXPA2, AT1G73950, AT3G50170, AT2G18340, AT1G67660, ALP, AT3G50022, AT2G22050, NCED3, AT5G51950, HIP1, CDKC2,
UTR6, AT2G11280, AT3G03880, AT4G30400, AT1G07190, AT2G46520, AT5G42965, PAD4, AT1G11620, AT5G09711, AT4G22960, AT1G19490, AT5G59930, GC1, AT3G63050, AT4G13992, AT4G01880, AT1G67510, LEW1, AT4G39270, AT3G59630, AT4G05582, AT5G04780, AT3G20150, AT2G34340,
PMEAMT, TIFY7, AT4G30880, AT3G08980, AT1G77095, AT4G36270, AT4G18440, AGD4, AT1G80120, AT3G26510, AT5G09800, AT3G55420, AT3G20975, RPT2a, ATCTH, AT4G07336, AT4G10400, AT1G32690, FACT, AT5G61950, AT5G13500, AT4G38870, CKB1, AT3G09830, AT5G57815,
FIM5, UBC22, S6K2, AT5G08540, AT3G44820, RIP5, AT3G17120, WOX8, AP4.3A, AT3G28140, RRA1, AME3, AT3G06335, SRF3, AT1G70030, ASG1, AT5G25850, AT4G18870, AT3G17780, TBL41, AT3G61960, PRPL28, PSAG, BT5, AT3G53380,
J2, AT4G02840, AT3G16780, AT3G28850, AT3G47830, AT3G05760, AT5G37478, AT1G69760, AT2G06920, AT4G06595, AT5G18320, PERK5, SUVH6, AT3G03070, AT3G50301, AT3G44713, AT4G14342, GLR1.3, AT1G01540, CYP79B3, CDKB1;2, AT2G12510, EMB1674, AT4G35240, AT3G13630,
AT2G40200, AT2G25255, PRS2, RABA5b, AT2G21480, AT2G01250, AT5G44710, RAN1, AT2G07290, AT4G21870, AT1G46696, AT5G09620, AT3G28680, AT2G31981, GXM2, MIR867, AT4G15390, AT2G11690, BXL3, PE11, AT3G10820, AT5G16200, LCR81, HCF136, TSK,
AT2G46690, AGL20, BZIP27, AT1G53420, AT1G65720, SBP1, AT4G38710, HTR12, AT2G17660, AT5G57840, AT2G33320, AT1G54530, ATMPK8, AT1G80320, SFH3, PMEI5, RST1, RR22, GID1A, HEN1, IKU2, MTSSB, PIRL8, BG5, AT1G66900,
GSK1, AT5G23575, AT5G12120, AT2G24040, AT3G59440, AT2G26210, AT1G13570, AT2G20816, AT5G62340, AT2G40240, AT1G34340, AT2G22730, AT5G39030, AT5G05598, AT4G07720, AT4G38900, AT1G34041, FRS1, GA1, UFD1, AT5G03250, AT5G47740, DMP7, AT3G46420, AT1G20110,
AT3G43690, AT1G43120, YKT61, GSL11, XBAT34, AT5G24350, AT3G10750, RABG3d, AT1G30945, AT1G52700, NET1C, AT1G53290, AT5G63410, BGLU12, AT5G62065, ATBRXL2, GA2OX7, UPL1, AT4G20920, MIM, AT3G25719, AT1G35970, PAB6, ITN1, NHL2,
AT1G60783, ZIFL2, AT1G37020, MIR847, AT3G13210, AT3G56600, AT1G04090, AT2G22620, AT4G31740, CSY1, EIF2 BETA, PAP20, AT1G70780, MEE13, Mik, AT2G43235, MYB10, AT4G17660, AT3G16840, GT13, AtMT4b, FHL, AT3G05390, AT3G10460, PUB45,
AT3G08960, AT2G03470, GDU6, AT5G52710, AT4G35690, AT5G46660, AT2G25480, LOG4, CASP5, AT4G13000, AT3G03500, AT5G53500, AT2G34590, EXO70H2, AT2G15030, AT4G36515, AT2G04460, KDR, AT1G20795, THO7, IAA2, AT5G60710, AT1G18550, AT4G22840, AT5G60580,
AT4G40045, AT1G19835, AT3G46380, AT3G05675, AT3G56130, AT1G64870, AT4G25315, AT3G01030, SR34a, AT1G59453, AT1G07270, AT5G53570, AT1G35510, XTH10, EDD1, AT3G25610, AT5G55220, RHA3A, AT3G20980, AT3G58130, NF-YA9, AT3G17225, OLEO3, AT1G36250, HMA3,
RING, AT1G10110, AT2G07220, AT1G06760, NAC083, BRL1, ZEU1, MAMI, AT1G12250, AT5G12970, ALKBH2, ATCHR12, AT2G25780, AIG2, AT2G04110, AT3G22410, AT2G17150, AT5G38380, MYB25, AT2G05441, AT5G53380, AT5G35480, B ALPHA, AT5G37474, CW7,
SHOC1, AT5G44270, AT3G50710, AT4G03405, AT5G12950, WOX4, AT5G04910, FMN/FHY, AT4G04360, FRO6, AT2G31520, AT4G34360, AT1G02070, UPS1, AT2G05050, PNG1, SMG7, AT5G46070, AT1G22170, AT5G19221, AT2G05540, AT3G57350, AT4G23840, AT4G03976, AT2G26780,
GAPC2, AT3G25480, CDEF1, AT1G24510, HMGB2, PAP17, AT1G09680, CKB2, QQT2, SUT2, RARE1, ATX2, AT2G20360, AT5G37760, AT2G15520, ACR10, ARP6, NRPB9B, AT2G35050, AT4G12530, AT3G23690, AT5G28642, MED21, WRKY28, AT5G48110,
CYP704A1, AT5G41970, HO3, AT4G36590, AT2G45230, AT2G23142, ADF5, AT5G64970, LPPepsilon2, AT3G10195, AT1G75388, AT2G19680, AT4G02580, LCD1, MYR1, AT5G23700, AT1G78420, AT1G66190, AT1G54095, PHOS34, AT4G01023, LPPgamma, AT5G58210, AT5G19390, AT1G30690,
RL3, SHOT1, AT1G50100, AT1G42525, AT5G61140, LOX4, AT5G17610, AT3G44470, AT1G72220, CKS2, AT1G21530, OBP3, FIE, TRM10, BFN1, AT3G48650, AT2G09795, AT5G54940, WNK5, UMAMIT14, NHX4, CYP71A20, AT2G32470, CIPK3, PSK4,
AT5G06440, ALD1, FKBP13, AT3G62530, AT3G29050, EPR1, ARLA1C, AT3G24040, AT2G24750, SMU1, AT4G17360, AT4G14280, AT2G21465, UMAMIT24, AT5G56890, AT1G26660, APC2, AT1G54290, AT1G28135, GSO1, AT3G03580, AT2G05082, AT3G57980, AT5G43460, YSL7,
HB-12, AT4G36390, GA2OX8, CYN, AT1G17940, AT3G49890, AT2G20500, AT4G17998, AT1G22860, AT4G23490, ML5, AT1G76965, MSL2, AT4G17800, AT1G66310, HIT1, AT2G01990, AT5G36226, AT1G44414, AARE, MUB4, AT5G38197, AT3G45410, AT2G11440, BRX-LIKE3,
TOM20-4, SHM6, AT5G53451, AT3G59980, CYCJ18, AT3G13340, AT3G49800, FER2, MEE51, AT1G57770, AT1G65130, AT2G12407, AT3G58450, AT3G50520, UPL7, CWINV5, AT1G03270, AT5G48800, AT5G54450, AT5G53048, AT5G60720, AT3G15350, AT1G67700, RTFL7, MIR172a,
AT1G35490, AT5G57830, AT4G15060, RNEE/G, PIP2A, CPUORF47, AT1G77500, SDG40, AT1G47278, TBL33, AT1G53440, GLDH, ILP1, AT5G65180, AT5G06330, AT5G12010, LCR60, GILP, AT5G06590, RDM1, ANX2, AT2G25565, PAB1, CDC48, AT2G30380,
AT2G07042, AT1G49260, AT5G03930, AT1G67390, AT1G69610, PP2A-2, AT1G36272, AT4G14190, AT1G01920, PP2A-3, PAP8, AT1G68670, AT3G44205, CNGC7, ATC, NHX2, AT4G15075, AT3G49330, UGP2, RTM3, AT1G65940, AT3G25120, NAC050, AT3G25400, AT1G20570,
AT4G39900, AT5G43670, LCR62, AT1G09250, AT3G13120, VPS28-2, MEF14, AT5G62080, AT1G09470, SCPL12, SGP1, PGSIP4, IDD11, AT4G01455, AT1G52120, MEB1, AT1G57613, EMB2773, AT4G37420, AT5G28641, ARPC3, AT4G33980, AT5G28150, SPA2, AT3G08490,
AT5G16240, EXLB1, LNG2, AT5G10620, ULP1D, AT2G10420, AT1G03440, AT1G78230, SETH6, AT4G19200, RDUF1, AHP3, ECA2, TOC1, TTL4, AT3G17845, AT5G25500, AT4G17700
